Organism: Drosophila melanogaster
Source: Alliance of Genome Resources disease annotations
Evidence codes: IEA electronic annotation

Associated genes (32):
- Nepl19 (Neprilysin-like 19): marker via orthology, IEA based on Ece1 (Rno)
- Nepl12 (Neprilysin-like 12): marker via orthology, IEA based on Ece1 (Rno)
- Alr (Augmenter of liver regeneration): implicated via orthology, IEA based on GFER (Hsa)
- ry (rosy): implicated via orthology, IEA based on Xdh (Rno)
- Tace (tace): marker via orthology, IEA based on ADAM17 (Hsa)
- Ance-3 (Ance-3): marker via orthology, IEA based on ACE (Hsa)
- Nepl21 (Neprilysin-like 21): marker via orthology, IEA based on Ece1 (Rno)
- Gclm (Glutamate-cysteine ligase modifier subunit): marker via orthology, IEA based on Gclm (Rno)
- Ance (Angiotensin converting enzyme): marker via orthology, IEA based on ACE (Hsa) | implicated via orthology, IEA based on Ace (Rno)
- Cyp305a1 (Cytochrome P450 305a1): implicated via orthology, IEA based on CYP2J2 (Hsa)
- Nepl15 (Neprilysin-like 15): marker via orthology, IEA based on Ece1 (Rno)
- Nep3 (Neprilysin 3): marker via orthology, IEA based on Ece1 (Rno)
- Tl (Toll): implicated via orthology, IEA based on Tlr2 (Rno), Tlr4 (Rno)
- Cyp18a1 (Cytochrome P450 18a1): implicated via orthology, IEA based on CYP2J2 (Hsa)
- Acer (Angiotensin-converting enzyme-related): implicated via orthology, IEA based on Ace (Rno) | marker via orthology, IEA based on ACE (Hsa)
- Cyp303a1 (Cytochrome P450 303a1): implicated via orthology, IEA based on CYP2J2 (Hsa)
- Tollo (tollo): implicated via orthology, IEA based on Tlr4 (Rno)
- srl (spargel): marker via orthology, IEA based on Ppargc1a (Rno)
- DopEcR (Dopamine/Ecdysteroid receptor): implicated, CEA (P{KK100051}unspecified|P{KK111211}unspecified) PMID:32461236; CEA (P{KK111211}unspecified) PMID:32461236
- Egfr (Epidermal growth factor receptor): implicated, CEA (P{KK100051}unspecified|P{KK111211}unspecified) PMID:32461236
- Stat92E (Signal-transducer and activator of transcription protein at 92E): implicated via orthology, IEA based on Stat6 (Rno)
- Nepl7 (Neprilysin-like 7): marker via orthology, IEA based on Ece1 (Rno)
- Toll-9 (Toll-9): implicated via orthology, IEA based on Tlr2 (Rno)
- Ras85D (Ras oncogene at 85D): implicated via orthology, IEA based on Kras (Rno)
- Ance-2 (Ance-2): marker via orthology, IEA based on ACE (Hsa)
- glob1 (globin 1): implicated via orthology, IEA based on Cygb (Rno)
- Tehao (tehao): implicated via orthology, IEA based on Tlr2 (Rno), Tlr4 (Rno)
- rl (rolled): marker via orthology, IEA based on Mapk1 (Rno) | implicated via orthology, IEA based on Mapk1 (Rno)
- Ance-4 (Ance-4): marker via orthology, IEA based on ACE (Hsa)
- Ance-5 (Ance-5): marker via orthology, IEA based on ACE (Hsa)
- mfas (midline fasciclin): marker via orthology, IEA based on Tgfbi (Rno)
- Spn28Dc (Serpin 28Dc): implicated via orthology, IEA based on Serpine1 (Rno)

Further genes annotated to more specific terms (49):
CG18641, scra, AnxB9, CG13282, Spn47C, CanA-14F, CG4461, LpR2, sv, form3, LpR1, Actn, Spn55B, Spn28B, Spn43Aa, CG10163, Spn27A, crb, Spn42Dd, RapGAP1, hh, Csas, Spn28F, Arp3, Tmem63,
CG5162, CanA1, CG30183, Su(var)2-10, CG6431, CG13133, Sec6, Spn88Ea, Spn42Dc, Spn53F, Kdm3, CG34448, Spn31A, l(2)efl, Spn88Eb, Spn38F, CG18258, cindr, CG42540, Spn28Da, Shc, nec, CG5665, Pp2B-14D

Disease: renal fibrosis
A kidney disease that is characterized by progressive detrimental connective tissue deposition of the kidney parenchyma leading to deterioration of renal function.
Identifier: DOID:0050855
Synonyms: kidney fibrosis
Parent terms: is a kidney disease; is a Fibrosis
Child terms with annotated genes: glomerulosclerosis (52)
